ABarappaa
Caenorhabditis elegans, Alliance of Genome Resources curated wild-type expression

embryonic cell

Identifier: WBbt:0006662
Parent terms: is a embryonic cell

Genes expressed here (3):
- hlh-2 (Helix-loop-helix protein hlh-2): (Nematoda Life Stage, immunohistochemistry) PMID:9187144
- elt-6 (Transcription factor elt-6): (Nematoda Life Stage, in situ reporter) PMID:11532911
- egl-18 (Putative transcription factor egl-18): (Nematoda Life Stage, in situ reporter) PMID:11532911
